HOXA5 (homeobox A5)
Homo sapiens, ChEA3 tissue library, heart

Content: genes co-expressed with the factor in samples of this tissue

Co-expressed genes (300):
HOXC4, HOXC9, AC009336.19, HOXC5, HOXD9, HOXD4, KCNJ16, CLEC18B, SLC13A1, HOXC8, KCNJ15, HOXA2, HOXD10, FBXL21P, LHFPL3, CDH7, HOXB9, PAX2, PKHD1, SLC12A1, ELF5, FUT9, CCDC198, TFCP2L1, PTPRO,
PCDH15, LRRIQ1, DACH2, SLC5A8, NKAIN3, C1QTNF3, CLDN8, CLDN16, FAT2, SIM1, RPL35AP31, HOXD11, CHRNG, RXFP2, BMP3, HOXD3, KCNJ1, HOXD8, SLC34A1, LRRC4C, CLEC18A, TSBP1, SCRG1, CASR, FMN1,
ATP6V0A4, BMPR1B, HOXC11, SLC17A1, AXDND1, CFAP43, PIWIL2, HOXA10, ARMC3, GPC5, ATRNL1, SEMA3D, RP11-577N1.2, NOTCH2, DPP6, KIAA1210, DCHS2, RPL21P109, COL11A1, MNS1, EMX2, HAO2, SPAG17, ELAVL4, TMEM72,
CHRNA7, CHRNA1, SRY, SERPINB7, KCNK2, PAX8, PIK3C2G, RP13-644M16.5, DNAH7, SACK1A, POU3F3, FAT1, ROBO2, CUBN, CDH16, PRSS37, OLFM3, FOXE1, XKR3, POSTN, A1CF, RPS6KA6, BTNL2, VAV3, MST1L,
EN1, MYMK, HNF4G, TMEM169, NLGN4Y, SHANK2, TSGA10, ACAN, LCE3A, LRRC19, RTKN2, DEFB1, COL12A1, UGT8, SKAP2, MKX, ZNF492, PTBP3, PAPPA2, GLB1L, ARHGAP20, IL20RB, RP11-261B23.2, PRSS12, POU3F4,
PDGFC, MOCOS, CHRM3, AC005588.2, GFRA1, ADAMTS16, HOXA9, DNAH14, CA10, DPP10, RP11-255I10.1, REN, SULF1, IL26, AJAP1, USP17L2, SCIN, PDZRN4, ADGRG2, TXNP6, TTC29, MEST, OCA2, TNFSF15, FAM181B,
PTPRQ, MARCKS, MYOD1, FAT3, CCN4, DACH1, LRATD1, NDST3, HOXB5, FRG1CP, HGD, EMX1, ARHGEF35, EGFL6, RASSF6, RPL17P19, TGM5, KMO, TINAG, GPR83, COMP, BHMT, GATC, HEPHL1, CLDN10,
HMGB1, DNAH6, ZNF663P, SOSTDC1, GCC1, FRMD1, EIF2S2, CLUL1, NTRK2, TRIM59, SULT1C3, SLC38A4, PDZD7, OSBPL3, TNIP3, GRM7, HPGD, MDGA2, Z69890.1, ZNF99, TAF1B, DCC, SNX6P1, HOXB6, SYTL2,
SLC30A8, AARD, UGT3A1, KCNMB3, KRT34, KAAG1, TFAP2A, BRF2, ATF5, FREM1, SERP1, IL18BP, CFAP210, AC004945.1, PLEKHG4, MOB3B, HMGA2, SMIM14, MMP3, LSM8, ITGB3BP, DLX5, RP5-862P8.2, SRP72, ATP2B1,
MYBPH, GTF2H5, RP11-315D16.2, FOXP3, GGACT, KCTD1, USP17L11, PPP3CA, RP11-290O12.1, OPCML, IFNK, PCDH18, NECTIN4, CATSPERH, PTGR1, CLDN19, NNAT, SH3YL1, ZNF281, POU5F1B, RNF39, RSPH9, FBXO22, PSMC1P10, RP1-292B18.1,
SNAI2, RPL23AP57, KLK2, MTATP8P1, ATP12A, CIMIP2A, FSCN3, UNC93A, NACA4P, KCTD19, NR2F2, TTC22, GLCCI1, SH2D4A, CCDC14, SEPTIN11, FOXQ1, B3GNT4, MMACHC, COBLL1, SRSF12, TGFBI, PFDN4, DNAH5, GPR37L1,
GS1-393G12.13, NEUROD2, RP11-758I14.3, P2RX5-TAX1BP3, CNTD1, RFX3, IMMP2L, CAPN12, MTMR7, SNRPB2, ZBED11, SET, RP11-468E2.2, DEGS2, ASPHD2, TVP23A, CLHC1, ELAVL2, TTC3, RPS27A, ATP6V1C2, RP11-179A10.2, SNX22, HOXA13, LPAR1
